H3K4me3_MEL cell line_mm9_2
Mus musculus (genes given as human orthologs), Harmonizome dataset ENCODE Histone Modification Site Profiles

Set type: histone modification site profile
Association: gene-histone modification site profile associations by modification of histone near gene in cell line
Measurement: histone DNA-binding by ChIP-seq

Genes (2164):
AAAS AACS AAGAB AAK1 AAMDC AAMP AAR2 AARS1 AARS2 AARSD1 AASDH AASDHPPT AATF ABAT ABCA1 ABCA2 ABCA3 ABCA5 ABCA7 ABCB10 ABCB4 ABCB6 ABCB7 ABCB8 ABCB9
ABCC1 ABCC10 ABCC4 ABCC5 ABCD1 ABCD3 ABCD4 ABCE1 ABCF1 ABCF2 ABCF3 ABCG1 ABCG2 ABCG4 ABHD1 ABHD10 ABHD11 ABHD12 ABHD13 ABHD14A ABHD14B ABHD15 ABHD16A ABHD17A ABHD17B
ABHD17C ABHD18 ABHD3 ABHD4 ABHD5 ABHD8 ABI1 ABI2 ABL1 ABL2 ABLIM3 ABRACL ABTB1 ACAA1 ACAA2 ACAD10 ACAD11 ACAD8 ACAD9 ACADM ACADS ACADSB ACADVL ACAP2 ACAP3
ACAT1 ACAT2 ACBD3 ACBD4 ACBD5 ACBD6 ACBD7 ACCS ACD ACER2 ACER3 ACHE ACIN1 ACLY ACO1 ACO2 ACOT1 ACOT13 ACOT2 ACOT4 ACOT6 ACOT7 ACOT8 ACOT9 ACOX1
ACOX3 ACP1 ACP2 ACP5 ACP6 ACSF2 ACSF3 ACSL1 ACSL3 ACSL4 ACSL5 ACSS1 ACSS2 ACTB ACTG1 ACTL6A ACTMAP ACTN1 ACTN3 ACTN4 ACTR10 ACTR1A ACTR1B ACTR2 ACTR3
ACTR3B ACTR5 ACTR6 ACTR8 ACTRT3 ACVR1B ACVR2A ACVR2B ACY1 ACYP1 ACYP2 ADA ADAM10 ADAM15 ADAM17 ADAM1B ADAM22 ADAM9 ADAMTS10 ADAMTS20 ADAMTS3 ADAMTS6 ADAMTSL5 ADAP1 ADAR
ADAT1 ADAT2 ADAT3 ADCK1 ADCK2 ADCK5 ADCY6 ADCY7 ADCY9 ADD1 ADD3 ADGRE5 ADGRG7 ADGRL1 ADGRV1 ADH5 ADHFE1 ADI1 ADIPOR1 ADISSP ADK ADM2 ADNP ADNP2 ADO
ADORA2B ADPGK ADPRH ADPRM ADPRS ADRA2A ADSL ADSS1 ADSS2 AEBP2 AEN AFF1 AFF3 AFF4 AFG3L1P AFG3L2 AFMID AFTPH AGA AGAP3 AGBL5 AGFG1 AGFG2 AGGF1 AGK
AGL AGMO AGO1 AGO2 AGO3 AGO4 AGPAT1 AGPAT2 AGPAT4 AGPAT5 AGPS AGRN AGTPBP1 AGTR1 AGTRAP AHCTF1 AHCY AHCYL1 AHCYL2 AHDC1 AHI1 AHNAK AHSA1 AHSA2P AIF1L
AIFM1 AIFM2 AIFM3 AIMP1 AIMP2 AIP AIRIM AK3 AK4 AK8 AKAP1 AKAP10 AKAP11 AKAP13 AKAP7 AKAP8 AKAP8L AKAP9 AKIP1 AKIRIN1 AKIRIN2 AKR1A1 AKR1B1 AKR1B10 AKR1E2
AKR7A2 AKT1 AKT1S1 AKT2 AKTIP ALAD ALAS1 ALDH16A1 ALDH18A1 ALDH1A1 ALDH1B1 ALDH1L2 ALDH2 ALDH3A2 ALDH4A1 ALDH6A1 ALDH7A1 ALDH9A1 ALDOA ALDOC ALG1 ALG10B ALG11 ALG12 ALG13
ALG14 ALG2 ALG3 ALG5 ALG6 ALG8 ALG9 ALKBH1 ALKBH2 ALKBH5 ALKBH6 ALKBH7 ALKBH8 ALMS1 ALOX5AP ALPK1 ALS2 ALYREF AMBRA1 AMD1 AMD1P2 AMDHD1 AMDHD2 AMER1 AMFR
AMHR2 AMIGO1 AMMECR1 AMMECR1L AMN1 AMOTL1 AMPD2 AMPD3 AMZ2 ANAPC1 ANAPC10 ANAPC11 ANAPC13 ANAPC15 ANAPC16 ANAPC2 ANAPC4 ANAPC5 ANAPC7 ANG ANGEL1 ANGPT1 ANGPTL4 ANGPTL6 ANKFY1
ANKHD1 ANKIB1 ANKLE1 ANKLE2 ANKMY2 ANKRA2 ANKRD10 ANKRD11 ANKRD12 ANKRD13A ANKRD13B ANKRD13C ANKRD13D ANKRD16 ANKRD17 ANKRD24 ANKRD26 ANKRD27 ANKRD28 ANKRD33B ANKRD34A ANKRD35 ANKRD37 ANKRD39 ANKRD40
ANKRD42 ANKRD44 ANKRD46 ANKRD49 ANKRD50 ANKRD52 ANKRD63 ANKRD9 ANKS1A ANKS3 ANKZF1 ANLN ANO10 ANO6 ANO8 ANP32A ANP32B ANP32E ANTXR2 ANXA11 ANXA2 ANXA3 ANXA4 ANXA5 ANXA6
ANXA7 AOX1 AP1AR AP1G1 AP1G2 AP1M1 AP1S1 AP1S2 AP1S3 AP2A1 AP2A2 AP2B1 AP2M1 AP2S1 AP3B1 AP3D1 AP3M1 AP3M2 AP3S1 AP3S2 AP4B1 AP4E1 AP4M1 AP4S1 AP5B1
AP5M1 AP5S1 AP5Z1 APAF1 APBA1 APBA3 APBB1IP APBB3 APC APEH APEX1 APEX2 APH1A APH1B API5 APIP APLF APLP1 APLP2 APMAP APOA1 APOBEC1 APOBEC3B APOBR APOL2
APOO APOOL APPBP2 APPL1 APPL2 APRT APTX AQP1 AQP11 AQP9 AQR ARAF ARAP1 ARAP3 ARCN1 AREL1 ARF1 ARF3 ARF4 ARF5 ARF6 ARFGAP1 ARFGAP2 ARFGAP3 ARFGEF1
ARFGEF2 ARFIP1 ARFIP2 ARFRP1 ARGLU1 ARHGAP1 ARHGAP10 ARHGAP11A ARHGAP12 ARHGAP15 ARHGAP17 ARHGAP18 ARHGAP19 ARHGAP21 ARHGAP25 ARHGAP26 ARHGAP30 ARHGAP33 ARHGAP35 ARHGAP39 ARHGAP4 ARHGAP9 ARHGDIA ARHGDIB ARHGDIG
ARHGEF1 ARHGEF11 ARHGEF12 ARHGEF25 ARHGEF39 ARHGEF4 ARHGEF40 ARHGEF9 ARID1A ARID1B ARID2 ARID3A ARID4A ARID4B ARID5A ARID5B ARIH1 ARIH2 ARK2N ARL1 ARL10 ARL13B ARL14EP ARL15 ARL16
ARL2 ARL2BP ARL3 ARL4A ARL4D ARL5A ARL5B ARL6IP1 ARL6IP4 ARL6IP5 ARL6IP6 ARL8A ARL8B ARMC1 ARMC10 ARMC2 ARMC5 ARMC6 ARMC7 ARMC8 ARMC9 ARMCX2 ARMCX3 ARMCX5 ARMH1
ARMH3 ARNT ARPC1A ARPC1B ARPC2 ARPC3 ARPC4 ARPC5 ARPC5L ARPP19 ARRB1 ARRB2 ARRDC1 ARRDC2 ARRDC3 ARSA ARSB ARSG ARSK ART3 ART4 ARV1 AS3MT ASAH1 ASAP1
ASAP2 ASAP3 ASB1 ASB10 ASB13 ASB15 ASB3 ASB6 ASB7 ASCC1 ASCC2 ASCC3 ASF1A ASF1B ASH2L ASL ASNS ASNSD1 ASPA ASPH ASPM ASPSCR1 ASRGL1 ASS1 ASTE1
ASXL1 ASXL2 ATAD1 ATAD2 ATAD2B ATAD3A ATAD5 ATAT1 ATE1 ATF1 ATF2 ATF3 ATF4 ATF5 ATF6 ATF6B ATF7 ATF7IP ATG10 ATG101 ATG12 ATG13 ATG14 ATG16L1 ATG16L2
ATG2A ATG2B ATG3 ATG4A ATG4B ATG4C ATG4D ATG5 ATG7 ATG9A ATIC ATL1 ATL2 ATL3 ATM ATMIN ATN1 ATOX1 ATP10D ATP11A ATP11B ATP11C ATP13A1 ATP13A2 ATP13A3
ATP1A1 ATP1B2 ATP1B3 ATP2A2 ATP2A3 ATP2B1 ATP2B4 ATP2C1 ATP5F1A ATP5F1C ATP5F1D ATP5F1E ATP5IF1 ATP5MC1 ATP5MC2 ATP5MC3 ATP5ME ATP5MF ATP5MG ATP5MJ ATP5PB ATP5PD ATP5PF ATP5PO ATP6AP1
ATP6AP2 ATP6V0A1 ATP6V0A2 ATP6V0B ATP6V0C ATP6V0D1 ATP6V0E1 ATP6V1A ATP6V1B2 ATP6V1C1 ATP6V1D ATP6V1E1 ATP6V1E2 ATP6V1F ATP6V1G1 ATP6V1G2 ATP6V1H ATP7A ATP7B ATP8A1 ATP8B2 ATP8B3 ATP9B ATPAF1 ATPAF2
ATR ATRAID ATRIP ATRN ATRNL1 ATRX ATXN1 ATXN10 ATXN1L ATXN2 ATXN2L ATXN3 ATXN7 ATXN7L1 ATXN7L2 ATXN7L3 ATXN7L3B AUH AUP1 AURKA AURKAIP1 AURKB AVEN AVIL AVL9
AVPI1 AXIN1 AZI2 AZIN1 AZIN2 B2M B3GALNT2 B3GALT4 B3GALT6 B3GAT3 B3GLCT B3GNT1 B3GNT2 B3GNT3 B3GNT4 B3GNT8 B3GNT9 B4GALNT1 B4GALNT2 B4GALNT4 B4GALT1 B4GALT3 B4GALT5 B4GALT7 B9D1
B9D2 BABAM1 BABAM2 BACC1 BACH1 BAD BAG1 BAG2 BAG3 BAG4 BAG5 BAG6 BAHCC1 BAHD1 BAIAP2 BAK1 BAMBI BANF1 BANP BAP1 BARD1 BATF BATF3 BAX BAZ1A
BAZ1B BAZ2A BAZ2B BBC3 BBIP1 BBLN BBOF1 BBS1 BBS12 BBS2 BBS4 BBS5 BBS9 BBX BCAM BCAP29 BCAP31 BCAR1 BCAS2 BCAS3 BCAT2 BCCIP BCDIN3D BCKDHA BCKDK
BCL10 BCL11A BCL2L1 BCL2L11 BCL2L12 BCL2L13 BCL2L2 BCL3 BCL7A BCL7B BCL7C BCL9 BCLAF1 BCLAF3 BCORL1 BCS1L BDP1 BECN1 BEND3 BET1 BET1L BEX4 BFAR BHLHA15 BHLHE40
BICD1 BICD2 BICDL1 BID BIK BIN2 BIN3 BIRC2 BIRC3 BIRC5 BIRC6 BIVM BKGD BLCAP BLM BLMH BLOC1S1 BLOC1S2 BLOC1S3 BLOC1S4 BLOC1S5 BLOC1S6 BLVRA BLVRB BLZF1
BMAL1 BMF BMI1 BMP1 BMP2K BMP8A BMPR1A BMPR2 BMS1 BNIP1 BNIP2 BNIP3 BNIP3L BOD1 BOD1L1 BOLA1 BOLA2 BOLA3 BOP1 BORA BORCS7 BPGM BPHL BPI BPNT1
BPTF BRAF BRAP BRAT1 BRCA1 BRCA2 BRCC3 BRD1 BRD2 BRD3 BRD4 BRD7 BRD8 BRD9 BRDT BRF1 BRF2 BRI3BP BRIP1 BRIX1 BRK1 BRME1 BRMS1 BRMS1L BRPF1
BRPF3 BRWD1 BRWD3 BSCL2 BSDC1 BSG BST2 BTAF1 BTBD1 BTBD10 BTBD2 BTBD7 BTBD8 BTBD9 BTC BTD BTF3 BTF3L4 BTG1 BTG2 BTG3 BTK BTN1A1 BTNL10P BTRC
BUB1 BUB1B BUB3 BUD13 BUD31 BYSL BZW1 BZW2 C10orf88 C11orf24 C11orf58 C11orf68 C11orf71 C11orf91 C12orf43 C12orf56 C12orf57 C12orf60 C14orf119 C14orf93 C15orf40 C15orf61 C16orf46 C16orf54 C16orf86
C16orf90 C17orf100 C17orf58 C17orf75 C18ORF21 C18orf32 C18orf54 C19orf12 C19orf25 C19orf38 C19orf44 C19orf47 C19orf53 C19orf81 C1D C1GALT1 C1GALT1C1 C1orf159 C1orf162 C1orf174 C1orf198 C1orf21 C1orf35 C1orf50 C1orf52
C1orf53 C1orf54 C1orf74 C1QBP C1QL4 C1QTNF6 C20orf173 C20orf96 C21orf91 C22orf23 C2CD2 C2CD2L C2CD3 C2CD5 C2orf42 C2orf68 C2orf69 C2orf76 C2orf81 C3orf18 C3orf38 C3orf80 C4orf33 C4orf36 C4orf46
C5orf15 C5orf22 C5orf24 C5orf34 C5orf52 C5orf63 C6orf118 C6orf120 C6orf136 C6orf141 C6orf47 C6orf62 C6orf89 C7orf25 C8G C8orf33 C8orf58 C8orf76 C8orf82 C9orf40 C9orf43 C9orf72 C9orf78 C9orf85 CA12
CA13 CA5B CA9 CAAP1 CAB39 CAB39L CABIN1 CABLES2 CABP1 CABYR CACFD1 CACNA1F CACNB1 CACNB3 CACTIN CACUL1 CACYBP CAD CAGE1 CALCOCO1 CALHM2 CALM1 CALM2 CALM3 CALR
CALR3 CALU CAMK1 CAMK1D CAMK2G CAMK2N2 CAMKK1 CAMKK2 CAMKMT CAMKV CAMLG CAMSAP1 CAMSAP2 CAMSAP3 CAMTA1 CAMTA2 CAND1 CAND2 CANT1 CANX CAP1 CAP2 CAPG CAPN1 CAPN10
CAPN2 CAPN5 CAPN7 CAPNS1 CAPRIN1 CAPRIN2 CAPZA1 CAPZA2 CAPZB CARD19 CARF CARHSP1 CARM1 CARNMT1 CARS1 CARS2 CASC3 CASD1 CASK CASKIN2 CASP1 CASP2 CASP3 CASP4 CASP6
CASP7 CASP8 CASP8AP2 CASP9 CASS4 CAST CAT CATSPER2 CATSPERD CBARP CBFA2T2 CBFA2T3 CBFB CBL CBLB CBLL1 CBLN3 CBR1 CBR4 CBS CBX1 CBX2 CBX3 CBX4 CBX5
CBX6 CBX7 CBX8 CBY1 CC2D1A CC2D1B CCAR1 CCAR2 CCDC102A CCDC107 CCDC112 CCDC117 CCDC12 CCDC124 CCDC126 CCDC127 CCDC134 CCDC137 CCDC138 CCDC14 CCDC141 CCDC142 CCDC146 CCDC15 CCDC157
CCDC159 CCDC167 CCDC17 CCDC171 CCDC174 CCDC18 CCDC181 CCDC22 CCDC25 CCDC28A CCDC28B CCDC32 CCDC34 CCDC38 CCDC40 CCDC43 CCDC47 CCDC50 CCDC51 CCDC57 CCDC59 CCDC6 CCDC61 CCDC62 CCDC66
CCDC69 CCDC71 CCDC71L CCDC74A CCDC77 CCDC78 CCDC85B CCDC85C CCDC86 CCDC87 CCDC88A CCDC88B CCDC88C CCDC9 CCDC92 CCDC93 CCDC97 CCDC9B CCHCR1 CCIN CCL25 CCM2 CCNA2 CCNB1 CCNB2
CCNC CCND2 CCND3 CCNDBP1 CCNE1 CCNE2 CCNF CCNG1 CCNG2 CCNH CCNI CCNJ CCNK CCNL1 CCNL2 CCNO CCNT1 CCNT2 CCNY CCNYL1 CCP110 CCPG1 CCRL2 CCS CCSAP
CCSER2 CCT2 CCT3 CCT4 CCT5 CCT6A CCT6B CCT7 CCT8 CCZ1 CD151 CD164 CD1D CD200R1 CD24 CD248 CD274 CD2AP CD2BP2 CD302 CD320 CD37 CD44 CD46 CD47
CD48 CD55 CD72 CD81 CD82 CD84 CD9 CD99L2 CDA CDADC1 CDAN1 CDC123 CDC14A CDC14B CDC16 CDC20 CDC23 CDC25A CDC25B CDC25C CDC26 CDC27 CDC34 CDC37 CDC37L1
CDC40 CDC42 CDC42BPA CDC42BPG CDC42EP1 CDC42EP2 CDC42EP3 CDC42EP4 CDC42SE1 CDC42SE2 CDC45 CDC5L CDC6 CDC7 CDC73 CDCA2 CDCA3 CDCA4 CDCA5 CDCA7 CDCA7L CDCA8 CDH24 CDIN1 CDIP1
CDIPT CDK1 CDK10 CDK11B CDK12 CDK13 CDK16 CDK17 CDK18 CDK19 CDK2 CDK20 CDK2AP1 CDK2AP2 CDK4 CDK5 CDK5R1 CDK5RAP1 CDK5RAP2 CDK5RAP3 CDK6 CDK7 CDK8 CDK9 CDKAL1
CDKL1 CDKL2 CDKL3 CDKL4 CDKL5 CDKN1B CDKN1C CDKN2A CDKN2AIP CDKN2B CDKN2C CDKN3 CDNF CDPF1 CDR2 CDR2L CDS2 CDT1 CDV3 CEACAM1 CEBPA CEBPB CEBPD CEBPG CEBPZ
CECR2 CELA1 CELF1 CENATAC CENPA CENPB CENPC CENPE CENPF CENPH CENPI CENPK CENPL CENPM CENPN CENPO CENPP CENPQ CENPS CENPT CENPU CENPV CENPW CEP104 CEP112
CEP120 CEP128 CEP131 CEP15 CEP152 CEP162 CEP164 CEP170B CEP19 CEP192 CEP250 CEP290 CEP295 CEP350 CEP41 CEP44 CEP55 CEP57 CEP57L1 CEP63 CEP68 CEP70 CEP72 CEP76 CEP78
CEP83 CEP85 CEP85L CEP89 CEP95 CEP97 CEPT1 CERCAM CERK CERS1 CERS2 CERS4 CERS5 CERT1 CETN2 CETN3 CFAP119 CFAP184 CFAP20 CFAP206 CFAP210 CFAP298 CFAP36 CFAP410 CFAP418
CFAP52 CFAP57 CFAP68 CFAP70 CFAP77 CFAP96 CFDP1 CFI CFL1 CFL2 CFLAR CGGBP1 CGN CGNL1 CGRRF1 CHAC1 CHAC2 CHAF1A CHAF1B CHAMP1 CHCHD1 CHCHD10 CHCHD2 CHCHD3 CHCHD4
CHCHD5 CHCHD6 CHCHD7 CHD1 CHD1L CHD3 CHD4 CHD6 CHD9 CHEK1 CHEK2 CHERP CHFR CHIC2 CHID1 CHKA CHKB CHLSN CHM CHMP1A CHMP1B CHMP2A CHMP2B CHMP3 CHMP4B
CHMP5 CHMP6 CHMP7 CHN1 CHORDC1 CHP1 CHPF CHPF2 CHPT1 CHRAC1 CHRM4 CHRNB1 CHST11 CHST12 CHST14 CHST15 CHSY1 CHTF18 CHTF8 CHTOP CHUK CHURC1 CIAO1 CIAPIN1 CIART
CIB1 CIB2 CIC CIMAP2 CINP CIPC CIRBP CIRSR CISD1 CISD2 CISD3 CISH CIT CITED2 CITED4 CIZ1 CKAP2 CKAP2L CKLF CKS1B CKS2 CLASP1 CLASP2 CLASRP CLBA1
CLCC1 CLCF1 CLCN2 CLCN3 CLCN5 CLCN6 CLCN7 CLDN12 CLDN25 CLDN3 CLEC11A CLEC16A CLEC2D CLHC1 CLIC1 CLIC4 CLIC5 CLIP1 CLIP2 CLK1 CLK2 CLK3 CLK4 CLMB CLN3
CLN5 CLN6 CLN8 CLNS1A CLOCK CLP1 CLPB CLPP CLPTM1 CLPTM1L CLPX CLSPN CLSTN3 CLTA CLTB CLTC CLUH CLYBL CMAS CMC1 CMC2 CMIP CMPK1 CMPK2 CMSS1
CMTM3 CMTM4 CMTM6 CMTM7 CMTM8 CMTR1 CMTR2 CNBD2 CNBP CNDP2 CNEP1R1 CNIH1 CNIH4 CNN2 CNNM3 CNNM4 CNOT1 CNOT10 CNOT11 CNOT2 CNOT3 CNOT4 CNOT6 CNOT6L CNOT8
CNP CNPPD1 CNPY2 CNPY3 CNPY4 CNR2 CNST CNTD1 CNTROB COA3 COA4 COA5 COA6 COA7 COA8 COASY COG1 COG2 COG3 COG4 COG5 COG6 COG7 COG8 COIL
COL1A1 COLEC11 COLGALT1 COMMD1 COMMD10 COMMD2 COMMD3 COMMD4 COMMD5 COMMD6 COMMD7 COMMD8 COMMD9 COMP COMT COMTD1 COPA COPB1 COPB2 COPE COPG1 COPG2 COPRS COPS2 COPS3
COPS4 COPS5 COPS6 COPS7A COPS7B COPS8 COPZ1 COPZ2 COQ10A COQ10B COQ2 COQ3 COQ4 COQ5 COQ6 COQ7 COQ8A COQ8B COQ9 CORO1A CORO1B CORO1C CORO2A CORO7 COTL1
COX10 COX11 COX14 COX15 COX16 COX17 COX18 COX19 COX20 COX4I1 COX5A COX5B COX6A1 COX6B1 COX6B2 COX6C COX7A2 COX7A2L COX7B COX7C COX8A CPAP CPD CPEB2 CPEB3
CPEB4 CPLANE1 CPNE1 CPNE2 CPNE3 CPNE7 CPOX CPPED1 CPQ CPSF1 CPSF2 CPSF3 CPSF4 CPSF6 CPSF7 CPT1A CPT2 CPTP CPXCR1 CPXM1 CR1L CRADD CRAMP1 CRAT CRB3
CRBN CRCP CREB1 CREB3 CREB3L1 CREBBP CREBL2 CREBRF CREBZF CREG1 CRELD1 CRELD2 CRIP1 CRIP2 CRIPT CRISP2 CRK CRKL CRLF2 CRLF3 CRLS1 CRNKL1 CROCC CROT CRTAP
CRTC1 CRTC2 CRTC3 CRY2 CRYL1 CRYZ CRYZL1 CS CSDE1 CSE1L CSF1 CSF2RB CSF2RBP1 CSGALNACT2 CSK CSNK1A1 CSNK1D CSNK1E CSNK1G1 CSNK1G2 CSNK1G3 CSNK2A1 CSNK2A2 CSNK2B CSPP1
CSRNP1 CSRNP2 CSRP1 CSRP2 CST3 CST6 CSTA CSTB CSTF1 CSTF2 CSTF3 CSTPP1 CTBP1 CTBP2 CTBS CTC1 CTCF CTDNEP1 CTDP1 CTDSP1 CTDSP2 CTDSPL CTDSPL2 CTF1 CTH
CTNNA1 CTNNA3 CTNNAL1 CTNNB1 CTNNBIP1 CTNNBL1 CTNND1 CTNS CTPS1 CTPS2 CTR9 CTSA CTSB CTSC CTSD CTSE CTSL CTSO CTSZ CTTN CTU1 CTU2 CTXN1 CUEDC1 CUEDC2
CUL1 CUL2 CUL3 CUL4A CUL4B CUL5 CUL7 CUTA CUTC CUX1 CWC15 CWC22 CWC25 CWC27 CWF19L1 CWF19L2 CXCL10 CXCR3 CXCR4 CXorf38 CXXC1 CYB561 CYB561A3 CYB561D1 CYB561D2
CYB5A CYB5B CYB5D1 CYB5D2 CYB5R1 CYB5R3 CYB5R4 CYBA CYBC1 CYC1 CYCS CYFIP1 CYFIP2 CYGB CYLD CYP20A1 CYP27A1 CYP2U1 CYP4F3 CYP4X1 CYP51A1 CYREN CYSLTR1 CYSLTR2 CYSRT1
CYSTM1 CYTH1 CYTH3 CYTH4 CZIB D2HGDH DAAM1 DACT3 DAD1 DAG1 DAGLB DALRD3 DANCR DAND5 DAP DAP3 DAPK1 DAPK2 DAPK3 DAPP1 DARS1 DARS2 DAXX DAZAP1 DAZAP2
DBF4 DBI DBNDD2 DBNL DBP DBR1 DBT DCAF10 DCAF11 DCAF12 DCAF13 DCAF17 DCAF4 DCAF5 DCAF6 DCAF7 DCAF8 DCAKD DCBLD1 DCBLD2 DCK DCLRE1A DCLRE1B DCLRE1C DCP1A
DCP1B DCP2 DCPH1 DCPS DCTN1 DCTN2 DCTN3 DCTN4 DCTN5 DCTN6 DCTPP1 DCUN1D1 DCUN1D2 DCUN1D3 DCUN1D5 DCXR DDA1 DDAH2 DDB1 DDB2 DDHD1 DDHD2 DDI2 DDIAS DDIT3
DDIT4 DDN DDOST DDRGK1 DDT DDX1 DDX10 DDX11 DDX17 DDX18 DDX19A DDX20 DDX21 DDX23 DDX24 DDX25 DDX27 DDX28 DDX31 DDX39A DDX39B DDX3X DDX3Y DDX41 DDX42
DDX43 DDX46 DDX47 DDX49 DDX5 DDX50 DDX51 DDX52 DDX54 DDX55 DDX56 DDX59 DDX6 DDX60 DECR2 DEDD DEDD2 DEF6 DEF8 DEGS1 DEK DENND1A DENND1B DENND1C DENND2D
DENND3 DENND4A DENND4B DENND4C DENND5A DENND6A DENND6B DENR DEPDC1 DEPDC1B DEPDC5 DEPDC7 DEPTOR DERA DERL1 DERL2 DESI1 DESI2 DET1 DEXI DFFA DFFB DGAT1 DGAT2 DGCR2
DGCR8 DGKA DGKD DGKE DGKQ DGKZ DGUOK DHCR24 DHCR7 DHDDS DHFR DHODH DHPS DHRS1 DHRS11 DHRS13 DHRS3 DHRS4 DHRS7 DHRS7B DHTKD1 DHX15 DHX16 DHX29 DHX30
DHX32 DHX33 DHX34 DIPK2A DMAC2 DMAC2L DNAAF19 DNAAF9 DNAI7 DORIP1 EMSY ERG28 ESS2 FAAP100 FAAP20 FAAP24 FAM174C FAM241A FAM241B FERRY3 FIMP1 FIRRM FMC1 FNDC10 FSAF1
GET3 GOLM2 GON7 GPAT3 GPAT4 GRK2 HAPSTR1 HDHD5 HDIP1 HIKESHI HPF1 HROB IFT38 IFTAP ILRUN INAVA INTS11 INTS13 INTS15 INTS6L KASH5 KAT14 KICS2 KNL1 KYAT1
KYAT3 LIAT1 LRMDA LTAP1 MACIR MAIP1 MAPDA METTL26 MICOS13 MISO1 MIX23 MOSMO MRNIP MTNAP1 MTRES1 MTRFR MYG1 NAXD NAXE NCBP3 NDUFAF8 NKAPD1 NOCT NOPCHAP1 ODAD3
ODR4 PAXX PGGHG PHAF1 PIERCE2 POLR1G PRMT2IP PRXL2C QTGAL RAB5IF RADX RBIS REX1BD RIGI RIMOC1 RIOX1 RLIG1 RMC1 RMP64 RTRAF RUSF1 SAMTOR SELENOH SGF29 SHFL
SLF1 SPACA9 SPINDOC SPMIP4 SPOUT1 SPRING1 STEEP1 SVBP TASL TEDC1 TEDC2 TIMM29 TLE5 TMEM121B TMEM250 TMEM266 TMEM267 TMEM268 TRAPPC14 TRIR TRMO TSLIG2 TWNK UQCC4 UQCC6
UTP4 VMA22 VPS35L VPS50 VSIR WASHC3 WDCP XTBD1 YJU2 YJU2B ZFTA ZFTRAF1 ZNG1A ZSWIM9
